plasma membrane (part 1 of 2)
Macaca mulatta, Gene Ontology annotations

The membrane surrounding a cell that separates the cell from its external environment. It consists of a phospholipid bilayer and associated proteins.

Identifier: GO:0005886
Synonyms: cell membrane; cellular membrane; cytoplasmic membrane; plasmalemma
Parent terms: is a membrane; part of cell periphery
Child terms with annotated genes: cornified envelope (40); immunological synapse (45); phagocytic cup (24); external side of plasma membrane (318); cytoplasmic side of plasma membrane (138); lateral plasma membrane (56); extrinsic component of plasma membrane (83); leading edge membrane (142); cell trailing edge membrane (2); growth cone membrane (6); sarcolemma (92); cell body membrane (16); tetraspanin-enriched microdomain (9); sperm plasma membrane (17); plasma membrane region (1090); plasma membrane protein complex (558); apical plasma membrane urothelial plaque (4)
Aspect: cellular component
Further genes annotated only to more specific terms: 538
Evidence codes: EXP inferred from experiment; IBA biological aspect of ancestor; IDA direct assay; IEA electronic annotation; ISS sequence or structural similarity; TAS traceable author statement

Genes annotated directly (38):
- CCDC198 (coiled-coil domain containing 198): part of, IEA
- VCL (vinculin): is active in, IBA | located in, ISS
- FCGR3 (Fc gamma receptor III): located in, EXP PMID:33208458; IEA; ISS
- HRAS (HRas proto-oncogene, GTPase): located in, IEA | is active in, IBA | part of, IEA
- ANXA1 (annexin A1): located in, IEA | part of, IEA | is active in, IBA
- ADD1 (adducin 1): located in, IEA | is active in, IBA | colocalizes with, IEA
- TAS2R38 (taste 2 receptor member 38): part of, IEA | located in, IEA
- HPN (hepsin): is active in, IBA | located in, ISS; IEA
- IGF2R (insulin like growth factor 2 receptor): is active in, IBA | located in, ISS
- NCR3 (natural cytotoxicity triggering receptor 3): located in, IEA; ISS | is active in, IEA
- TAAR1 (trace amine associated receptor 1): is active in, IBA; IEA | located in, IEA; ISS
- RDX (radixin): located in, IEA | is active in, IBA | colocalizes with, IEA
- EFS (embryonal Fyn-associated substrate): colocalizes with, IBA
- ADGRG1 (adhesion G protein-coupled receptor G1): located in, IEA; ISS | is active in, IEA; IBA
- RAMP2 (receptor activity modifying protein 2): located in, IEA | colocalizes with, IEA; ISS
- NTRK2 (neurotrophic receptor tyrosine kinase 2): is active in, IBA | located in, TAS; IEA
- CASS4 (Cas scaffold protein family member 4): colocalizes with, IBA
- CD180 (CD180 molecule): located in, IEA | is active in, IEA; IBA
- SMPD2 (sphingomyelin phosphodiesterase 2): part of, IEA
- TGM2 (transglutaminase 2): located in, IEA | part of, IEA
- ICAM1 (intercellular adhesion molecule 1): is active in, IEA; IBA | located in, IEA; ISS
- BCAR1 (BCAR1 scaffold protein, Cas family member): colocalizes with, IBA; IEA
- VASP (vasodilator stimulated phosphoprotein): located in, IEA | is active in, IEA; IBA
- RAMP3 (receptor activity modifying protein 3): located in, IEA | colocalizes with, IEA
- GRIK5 (glutamate ionotropic receptor kainate type subunit 5): is active in, IBA | colocalizes with, IEA
- CD53 (CD53 molecule): located in, IEA | is active in, IEA; IBA
- KRT19 (keratin 19): part of, IEA
- CLEC7A (C-type lectin domain containing 7A): located in, IEA; ISS | is active in, IEA
- C5AR1 (complement C5a receptor 1): located in, IEA; ISS | is active in, IEA; IBA
- LCK (LCK proto-oncogene, Src family tyrosine kinase): located in, IEA | colocalizes with, IEA | is active in, IBA
- RAPGEF3 (Rap guanine nucleotide exchange factor 3): is active in, IBA | colocalizes with, IEA
- ACTN2 (actinin alpha 2): is active in, IBA | colocalizes with, IEA
- SOD1 (superoxide dismutase 1): colocalizes with, IEA; ISS
- EMP2 (epithelial membrane protein 2): is active in, IBA | colocalizes with, IEA | located in, IEA
- NEDD9 (neural precursor cell expressed, developmentally down-regulated 9): colocalizes with, IBA
- CHRNA7 (cholinergic receptor nicotinic alpha 7 subunit): is active in, IBA; IEA | located in, IEA; ISS
- SPTBN2 (spectrin beta, non-erythrocytic 2): located in, IDA PMID:23704327; IEA | is active in, IBA
- CORO1B (coronin 1B): part of, IEA | is active in, IBA

Genes annotated directly: located in, IEA (1554):
SPINT2 ASH2L MTSS2 CD200 LOC719179 A0A5F8A442 GJA4 PDE4A PCDHA9 MCC A0A5F7ZWL0 SNCA NMT1 GPC2 NDRG1 FCGR2B RGS1 A0A5F8AN16 FREM2 GJA3 LOC114676073 CACNG3 FLT3LG YKT6 B2M
FXYD3 DUOXA2 CLEC2A PRKCZ MOSPD2 FMNL1 A0A5F8AN00 ABHD6 H9H523 CXCR5 CDH17 ARHGEF7 RAB39B SRGAP2 RGS7BP CCR7 CTNNA1 GJA10 STYXL1 PTPN13 MUC1 CXCR2 CD22 A0A5F7ZKJ6 CD84
PCDHGB6 RGS8 CRIPTO AAMP RHBDL2 A0A5F8AL44 POLE DSG4 RAB39A MESD CTSG GPR45 F7A308 GNB1 UBE2D4 JAG1 TBCEL HCN2 GPC1 ITGA3 STK17B GDF5 TXNDC11 LYPD6B A0A5F7ZL98
COL6A2 HDAC11 LOC106999340 YIPF3 OR52I2 KCNAB1 GJB6 AKT1 DBNL PPP3CA A0A5F8AKA0 ADI1 TMCO5A VTCN1 MIC1 A0A5F7ZT89 ATP5F1A CFAP410 GNG12 TERT ADORA3 S100A9 PHKB IHH RASA1
KCNG3 A0A1D5QNI2 KCNV2 CNNM3 A0A5F8AB97 ABCB5 CD52 MCEMP1 LOC710506 LOC719948 TECTB A0A5F8A8Y8 SLC10A7 SLC2A13 CDC42BPB PSEN2 KCNIP3 CDK16 SPPL2B INPPL1 CDH22 FYN RCC2 LOC694135 PAIP1
AAK1 SORCS2 HARBI1 A0A5F7ZPE0 DIAPH3 SLC39A9 CCDC88A TJAP1 A0A5F7ZFB2 IQGAP2 DVL2 CLCA2 PKHD1 HMGB1 RFTN2 NRG3 APCDD1L ZDHHC22 H9H4Y2 RAD51D GNG4 A0A5F7ZBK1 F7HD17 GPR83 PJA2
AMIGO1 LOC721914 PPAN ATP13A5 PLCG1 TMEM65 KCNC2 DMPK CCDC70 ABCA9 RIN1 NADSYN1 HMGCS1 LRRC55 BRCA1 MSLN FURIN YOD1 GPD1L A0A1D5QGH4 EHD1 SPAM1 CD2 CLIC4 LTBR
TNFSF10 CACNA1A JMJD6 PCDHB12 STAB1 CADM2 ARHGEF28 GAPVD1 CADM3 ITGB6 MILR1 ITGB4 GNGT1 ERVFRD-1 KCNB2 TAS2R13 AIF1 DSC2 SLC16A10 CDH13 USP8 TRABD2A MUC13 RAB15 TNFRSF14
CDH15 ZDHHC19 GNG2 LOC106999628 ENOX1 A0A5F8ASD0 NMT2 ALKAL2 CD99L2 SGCZ STX18 PIGN DNAJB4 A0A5F8A8Q9 MADD LIPE SLC30A1 SNX32 SLC44A3 CD74 PLCB4 A0A5F8AH97 CAV1 PLGRKT UGT1A1
SGCA CACNG7 CTNNB1 F11R PRKAR1B RP2 SULF2 IGKV1D-42 CASKIN2 MAGT1 VNN1 SLC12A9 CTSL TMEM106A TIGD7 FHL1 ATP6V1G3 INPP4A S100A3 GP2 LOC704388 MTM1 SLC8B1 GPR78 TRAT1
RNF167 ANKRA2 ADAM22 DAGLA CACHD1 MRAP2 GPAM DSG1 PLCH2 SOCS7 SLC40A1 TMEM97 TAS2R41 FER1L6 EIF4A1 A0A5F7ZYP4 PLEKHH2 VMA22 LRIG1 TNFSF11 LOC100424026 MARVELD2 SEZ6 PTPRD MXRA8
SLC17A5 CABP7 STK10 TCHP MDGA2 SLC2A11 ATRN NPFFR1 DNAJC25 TMEM102 BCAP31 LOC712405 ANXA2 TNFRSF11A NTN4 SERPINA12 SDC2 LOC106996262 CALN1 SLC6A13 GML NIPA2 A0A5F8A039 A0A5F8ATD5 FCGR1A
GABBR2 SCN4A LOC695321 ERBIN FRAS1 CAPN3 NKD2 HSPA5 ARHGEF11 HEG1 PDYN MVB12B PIP4K2A ENG SSH1 CYTH3 COL25A1 LOC693777 RHPN2 PTPRT NAP1L2 DCST1 LOC712329 SELE FXYD1
SCARB1 VSTM4 NSF ZP2 PPIL2 CST3 ASL TNFSF18 FADD RS1 LANCL1 PDXP ITGAM LRFN3 WDPCP A0A5F7ZWI2 PERP DLG2 F6YSK1 MIER2 CACNG6 NLGN4Y MAP3K7 FCRL3 ASPH
KCNA1 CATSPER1 ATP1B2 SCN5A F7GMK5 A0A5F8ACM2 SLC17A6 LOC100430416 SLC8A3 CCDC93 TBC1D10C CDK5R2 PYGB FAIM2 AKT2 SLC17A2 PKD2 GSDMC RPSA PECAM1 LOC719922 KIR3DS05 F6W6B2 CUL7 ATG9A
RRP12 INPP5A CLEC5A ITGB8 A0A1D5QG59 GJD2 SGCG TNFSF12 PIK3AP1 TSC22D1 TMPRSS4 SNAP91 RIGI A0A5F7ZA98 NEU1 KCNC1 PCSK9 DLG5 CPNE1 TMEM182 CACNA1H RASD1 A0A5F8AQJ2 CD28 A0A5F7ZLP2
BAMBI SHANK1 SLC12A1 ARHGAP19 NEU4 GJA1 KCNC3 ABCA4 CDK5 SORT1 EPM2A C1H1orf116 TAS2R7 CPPED1 ROCK1 DOK7 RFTN1 USP6NL CD36 CCR4 PDPK1 NF1 CLCN3 TM4SF20 NAPG
PRSS42 ANKH NKTR GLDN SLCO3A1 ZDHHC20 PTPRC TAS2R10 GSDMD CDH10 ISLR2 ILK SMAD3 TAS2R39 AKAP19 CXCR6 PRKCG O77608 EVC A0A5F7ZD63 TAS2R60 NCLN APLP1 PARVG LRRC52
RAB22A BFSP2 CD247 TAX1BP3 ASGR2 SNF8 RHOB PRR7 RASA4B PDE4D STAC3 CDH7 KCNQ3 A0A5F7ZUN9 KL A0A5F8ABZ4 A0A5F8A865 GNA12 A0A5F7ZS95 A0A5F7ZQJ9 RELT MMP17 ITGA4 CHMP5 RAB4A
LOC712661 NEDD4 GNAI2 GNG11 IL2RB KCNMB2 PPFIBP1 RALBP1 A0A5F8A587 SPHK1 NOTCH4 F6Y7T7 AMN HCN4 RAB9A KLC2 FXYD5 CD55 NHERF4 CACNA1G ADAM10 SDE2 LIN7C CYLD PSMC5
DKK1 ATP1A3 LOC114673061 SLC50A1 GJB3 VSTM5 REEP2 GSDME MISP POPDC1 SHC1 TICAM2 LOC706568 VPS37B PAK4 ZNF655 PSEN1 SLC17A3 TMEM132A KCNA5 ROBO3 DNAJC5 GPR63 DCUN1D3 A0A5F7ZXT0
C2CD2L SGIP1 CSF1 GLO1 A0A1D5R5G3 LIMS1 TMEM120A WWP1 MTFR1 A0A5F8APD5 TRADD A0A1D5QRB6 GTSE1 PRKAR1A PALM AMIGO2 CACNG4 S100A6 GPR26 LYSMD3 PAPSS2 PINLYP PRKAR2B A0A5F8A5V0 LY6E
LOC106996453 LYPD4 LOC693513 MINPP1 GRAMD2A ESYT1 RHBDF2 NCEH1 CDH24 MACF1 CUL3 RAB3C RNF146 GNAO1 SLC46A2 ATP1B1 ROCK2 GJC2 IGLV3-27 A0A5F8A8G1 A0A5F8AGS5 MMGT1 RAF1 MAMU-F BAG4
CDH1 VHL ITGAV OR12D3 SLC9B2 SLC17A1 NYX NCMAP NRG4 A0A5F8ALU4 CPLX3 S100A8 TAS2R4 PKDREJ A0A1D5Q4P2 SLCO4C1 TBC1D10A A0A5F7ZBT4 CFLAR SLC17A4 ITCH KCNQ2 XKR3 LOC719970 UBE2D3
DAPK1 ADAM8 CATIP BTC GFRA1 GJB1 PNKD RCCD1 ARHGAP35 FAM161B PHLDB2 LOC106993052 FCRL6 LTA GPR156 MAEA CD14 ITGB7 GSK3B SLC2A12 RAB11FIP2 DSG3 CLIP3 CLMP ADAM23
A0A5F7ZX70 TNFSF13B PALM2AKAP2 A0A5F7ZYZ1 PGAP6 A0A5F8A738 CAV2 NHERF2 CACNA1S BLNK LAPTM4B PHKA1 ARMH1 SLCO6A1 CLIC1 LOC114670950 LRCH4 ITGB5 TMEM106B PCDHGB5 PPM1J GPC6 RNF183 CDH19 A0A5F8APL6
CDON VAV2 CDK5R1 CLEC2D SLC51B F6UNH0 CD8A SMPD3 MBLAC2 MAP2K1 ELAPOR2 TNK2 RAB9B CAPN2 CD200R1 SULF1 ARAP3 CAP1 FARP1 LOC694161 CAVIN2 A0A5F8AFC4 EPB41L5 SCEL TM4SF5
GAPDH DOK3 PPP3CB PSKH1 PCDHA13 ABHD2 GNB2 TAS2R16 RUSC2 MEP1B TNFSF14 VIL1 RAPGEF2 ENPP1 NOTCH2 SPRN PTP4A1 KANSL2 PRKAR2A ZP3 ENPP4 PDCD10 PLEKHM3 LOC695267 PAK1
ITGA2 A0A5F8ASP9 DHH SNTG2 LOC700564 CHMP4B PTP4A3 GOPC MARK1 KLB FLRT2 F7H5Y1 A0A5F7ZVF3 MAPK8IP1 FXYD6 PCDHB14 ART3 ERMAP GPR142 APBB1 MR1 SCN3B A0A5F8AT10 CD3D GPR21
ARHGEF15 PLXNB3 FCER1A RAB5C EVC2 LPXN LRIG3 TMEM237 STX7 LRBA PTPN4 AKAP12 TNFRSF18 IL13 SYMPK CPTP LPCAT1 CDH8 A0A5F7ZK07 CDH3 FLOT2 SCAMP5 ROBO2 USP14 DLG1
L1CAM APLP2 ARAF KIR3DH5 SLC12A5 MAGI1 SLC36A2 STOML2 SORCS3 EXOC7 A0A5F7ZR48 DNAJC9 CALY SSPN CX3CL1 HYAL3 C1QBP COG3 CDH26 CGAS FCRL4 XKRX MELK LY6D PPL
KANK1 KCNE3 ARRDC1 PTCRA TAS2R5 TAS2R42 BSND ABCB6 ANGPT1 TNFSF15 PODXL PLEKHN1 PPP6R3 ATP23 SLC34A2 H9H2S9 SEZ6L2 KCNG4 A0A5F7Z9Q7 LYPD6 PDE2A LPCAT2 GNGT2 BST2 A0A5F8ATG6
SLC12A7 ITGA7 KCNA2 SYNJ2 KCND2 FGF10 SCN8A UBL3 HCN3 CACNG8 DOK2 CDAN1 LIPH FLRT1 A0A5F7ZUR1 PLA2G4E LNX2 ABCA5 PTPRG CLEC4G CISH PTPN3 NTNG2 ARHGAP25 SH3BGRL
MAMU-DRA KCNAB2 MEFV MLKL TAS2R40 CPM WDR54 NRG1 CHMP4C ARHGAP22 A0A5F8ABC4 A0A5F7ZLX2 CAPRIN2 HSD17B8 GLUL CACNG5 DSC3 MIB2 PRKCH PARK7 OCRL A0A5F8AQX5 MMP2 PARD3 SLITRK2
KCNQ5 A0A5F8ADC6 UBQLN1 RAB19 NIPA1 CCDC8 JADE1 ENTPD6 GNA13 CACNA1C TMEM87A TULP1 ABCA12 BTN3A3 C4H6orf89 GPR139 RPE65 CD48 CLEC4A AIFM2 LRRC32 ARHGEF5 GFRAL B4GALT1 MEGF11
ACKR2 TAS2R3 GSDMA ADAM11 DUOXA1 TGM1 PPIP5K1 VWF C8A NOXA1 CRCP LRP5 A0A1D5QFU0 MRPS6 TSPO2 ITGA1 DSG2 AJAP1 NRG2 KCNIP4 RACGAP1 ACKR3 TRAF6 A0A1D5R7D7 FZD9
F6W2A6 SLC17A7 AP2S1 PCDHA10 KCNA4 ING2 MYO10 TAS2R46 CLEC12B CPO SLCO1B3 JAM2 SYN2 CLNS1A CDH11 COMT NKD1 ARHGAP5 MCF2L A0A5F8A1C2 NEU3 GJD3 SNTB2 CD40 PTPRM
HEPACAM PTPRZ1 RASL10A ERRFI1 YRDC SH3TC2 ANK1 A0A5F7ZNM5 LOC695014 NECAP1 S1PR4 A0A5F8A5R9 MARK2 ATP6V1C1 MYH11 PROM2 PSENEN SCN9A NLN A0A5F8AL51 RPS3 TMEM117 KCNF1 CDH9 A0A5F8ANA5
SLCO5A1 TBC1D24 AHNAK MAMU-E SLCO4A1 FMN2 CD109 SERINC5 STAMBPL1 HCN1 MIEN1 DAG1 CIB1 RASL10B NUMB A0A5F7ZCL0 MCOLN2 C2H3orf52 ITPRIP GPSM2 C14H11orf91 MOSMO OCLN ATP1A2 ANKIB1
SLC30A10 KCNQ1 MGST2 A0A1D5R185 NRSN2 A0A5F8A5A5 IGSF11 A0A5F8ATP7 C9 FLNB LOC719082 PPP3R1 RELL2 NID2 CDH23 FLRT3 CTNNA2 GRB7 GJC3 FXYD7 CASP8 LRRC66 TRAV34 TM4SF1 KARS1
A0A5F8ADD2 ATP13A4 RIMBP2 SMAGP ADA LY6K STAMBP MAGI3 SLC34A1 RC3H1 PRKCQ FCRL1 RGS13 LRATD2 FZD1 RAB25 PARVB A0A5F7ZTN4 ABCA1 EVI2A FZD10 TMEM98 PLPP2 KIR3DL11 ZDHHC2
CAMK2A APPL2 GPR132 A0A5F8A9L9 CLIC2 DNAJC1 ORAI3 NTNG1 TSG101 PRKD3 PTP4A2 SLC17A8 CDH18 KCNS3 LTB MARCHF7 ENO3 ABCA7 PPP1R16A NUMA1 CACNG2 RHOC A0A5F8AD47 SLC44A2 ADAM12
RAB28 PLA2G3 GNG5 CRYAB CCDC25 WLS SPIRE2 MYMK LY6G6F SLC68A1 STK32A LMBRD1 STAB2 VSIG1 MDGA1 F7A8G3 Q9BDM6 LPP ACTL6A A0A1D5Q6P8 GNB5 DYSF PPP1R9B ZDHHC21 DCHS1
PALS2 NCKAP1L ADORA2A APPL1 OMA1 SMPD1 LOC693643 XCR1 CACNA1I GNG3 EPB42 XKR9 JUP PACC1 TNF GNAI3 LY96 A0A5F7ZMT1 C1QTNF1 NPR3 KCNG1 EMCN A0A5F8A539 PPP5C ACSL5
NISCH CAP2 CYSTM1 KCND3 LPAR5 NKAIN4 A0A5F7ZTS0 GRK2 NBEA XKR5 SYNDIG1 APOLD1 RHOA ARHGEF1 ZP4 A0A5F8A3T7 SCARF1 ORAI2 ADCY10 ESYT3 CDH20 FAM174B FMNL3 CHMP2A PRKCD
SNX11 LOC106996433 RAMP1 CYBA SLCO2B1 DACT3 PCDHGC3 CDH4 TFRC PLXDC1 TAS2R8 PCDHGA11 DAB2IP LYPD2 CRK MPL A0A5F7ZIK9 ITGB1 NLGN2 RAB4B PTPRA HSPB1 ESYT2 GJC1 NLGN1
EDA CDK14 XRN1 PROM1 CYBRD1 TBC1D30 A0A1D5QWN5 TLCD3A DSC1 TTC17 SIPA1L1 CXCR3 MAP1B ABCA8 PRTG DISP2 MAGEE1 A0A5F8AK19 LRFN2 TMEM47 SPIRE1 TNFRSF13B CCR10 NOTCH3 DRC4
ARHGAP1 RYR1 TRAV17 TNFRSF8 LRRC26 PRKG1 IGFALS DST SPPL3 PLAA GRB2 SLC44A5 PTPRS NECAB2 GAB2 RASD2 CAPNS1 PCDHAC2 CSNK1D A0A5F7ZIA8 CCNY PHB2 OBSL1 LOC715023 GNG7
FASN CCR9 ASTL A0A1D5QCX8 LYPLA1 KLRK1 PLPP5 KCNG2 MAPRE1 SHANK3 SHH CELSR1 A0A1D5Q4U0 VPS28 TBC1D10B ITGB1BP1 PPP1R16B SUMO1 SEPTIN5 INSC A0A1D5R940 PPP2R5A ATP1A1 TAS2R1 A0A5F7ZCW9
PTPRU A0A5F7ZAS6 MAG CLIC6 SMURF2 NRROS TRAF4 DMD ITGA6 ARRB2 A0A5F7ZMN5 SELP CDH12 LOC694289 GPR52 OMG ZBTB33 KCNIP1 TMEM59 SGCE BFSP1 AR CXCR1 ITGA9 NLRP10
CD274 ABCA3 A0A5F7ZEM1 TRAIP SYNE2 ABCB11 SLC3A2 DOCK8 A0A5F7ZG12 VXN A0A5F7ZUH6 CAV3 KCNA3 SEPHS1 LOC713144 A0A5F7ZGG3 A0A0B4J1D2 P4HB DIRAS1 IDE TFR2 LRRC38 ATP6V1G1 ITGA5 FCER1G
KCNS2 A0A5F7ZIW5 TMEM8B BAIAP3 GPR143 RARA TMEM147 NAALAD2 XPNPEP2 KCNB1 OGT ARHGAP45 FCER2 TREML2 SERINC3 HTRA1 PKD2L1 SLC9B1 GPC4 PTPRE NOD2 LOC100425791 SYVN1 PRKD1 A0A5F8A090
NHSL3 HHLA2 FCGRT CUL1 SLC47A1 FGD1 CDH2 CHMP7 IGDCC4 SRI SLCO1B1 A0A5F8AUD6 LOC693892 MIF CD3G PODXL2 HOMER1 H9H5G1 PIGU GABBR1 A0A5F7ZFP0 B7 SLC6A17 ITGA8 CTLA4
DCT HFE TAS2R9 ROBO1 NCF1 PKD1L3 DDX3X ABRA SORL1 ARSA SLA2 ATG3 GJA5 KIR3DH KIR2DS4 DNER A0A5F7ZDK2 IGSF8 LOC114676987 GRN KCNE5 A0A5F8A387 CACNA1D A0A5F8AF16 CLN3
GPC5 USP29 PRKACA CD177 PLEKHO1 CAMK1G CD1B PHKA2 CLEC4C ACKR4 PLA2G6 PRKCE MCF2 SLCO2A1 APH1A FRS2 CCR6 TEX101 ATP6V1D IFIT5 PIK3IP1 DYNC2H1 PTOV1 NLRP6 OLFM4
KCNA6 GSN KRT1 CALD1 F7H150 DGKQ RIPK1 KCNQ4 MICB LYPD1 A0A5F8A5J1 XK CD209 AHNAK2 ENO2 TMEM126A PICK1 EPRS1 RGS2 PRSS27 ITPRIPL1 PICALM GNG10 LAPTM5 DDN
H9H302 SLC12A4 NOXO1 A0A5F8ADE3 CLIC5 FRS3 PTPRH LMAN2 SLC23A1 GPSM3 SLC23A2 A0A5F8A1N8 PCDHB16 GJA8 ESR1 CDH5 SPG11 NKAIN3 PIK3R5 GOT2 IGKV1-5 INPP5E BRAF ARHGEF26 VPS36
FERMT2 TMEM127 STAP2 A0A5F8ABM3 ZNF804A SLCO1C1 EREG ITPR3 YAP1 CAVIN1 GJB5 ABCA6 TAPBPL STRN3 CCDC124 FGD5 EIF2B1 CD164 GJD4 MFAP3L PDE9A GPSM1 GABARAP GRK5 MIGA2
TAS2R14 CHMP6 PDPN AKAP5 HHIP TMEM74 PLCE1 ZDHHC4 ABCB4 ARHGAP10 LOC708440 IQGAP1 SLC47A2 CLRN1 PRX EFNA4 MARCHF2 PDZK1 LIMS2 ATP1B3 CAPN1 DLG4 MYLK ACSBG1 LOC106999319
DVL1 ITGB3 RBM12 MFAP3 SLAMF6 ARFGAP3 SLC4A3 TREM1 EWSR1 ARHGEF18 KCNMB3 ATP2B1 BASP1 TNS2 SPACA4 ZNF346 GNG13 SEPTIN2 KCNV1 SGCD FCGR2A PTPRJ GJB4 SERINC1 HSPA8
A0A5F7ZPD6 CD8B SDK1 SLCO1A2 FCRL2 RASAL3 CD1D XPC USP12 PNPLA2 A0A5F7ZYH7 ENOX2 TMEM41A ZP1 OR12D2 SLC61A1 A0A5F7ZNC6 ZMYND19 CPD IL2RA LRP6 CD3E BOC PHB1 PON2
TGFA PCDHGC5 FBXL2 CLIC3 A0A5F8AK35 SCN1B TMEM151A F6PXT8 MYH9 RGS6 LOC697527 CDH6 KIAA0319L MAP3K12 KCNIP2 NIBAN2 SLC2A8 IL21 PDZD2 FLNA OPRD1 DAB2 LRRK1 EPGN LPL
AKTIP LIPI ADGRV1 PTPRK

Genes annotated directly: located in, IEA | is active in, IBA (458):
SLC6A11, CYTH1, DDR1, GRM4, ATP2B2, SORBS2, GABRA1, NRP2, PCDH9, PSTPIP1, DPP10, SLC11A2, DUSP22, GABRB1, LRP1, ANXA3, NTRK1, LDLRAD3, ENPEP, JAM3, AMER2, STX2, ADIPOR2, LANCL2, SLC52A2,
GABRB3, TSPAN14, BEST3, RAPH1, PAG1, DGKH, LDLR, DTNB, CLDN14, HYCC2, SLC2A3, JAG2, SPINT1, ATP11A, PXK, JPH3, CNNM4, DGKA, ATP2B4, SLC6A2, CD6, GRM5, MINAR1, EZR, NEGR1,
EPHB6, EXOC1, MPP3, FGFR2, SLC27A1, TRIP10, FNBP1L, CYTH4, RASGRP1, FCAMR, ADGRG6, SLC52A1, SLC7A4, BAIAP2, GABRE, EPHA5, ADGRB2, ADGRE5, TLN1, SYTL1, PCDH8, TRPC7, TSPAN11, SLC22A5, CNNM2,
PLXND1, ANKRD13A, TRPC1, NF2, CNTN3, ATP1A4, SLC6A6, CYSLTR2, TTYH3, CNTN6, AGER, AQP4, UNC5B, UNC5C, EFNA1, CNTFR, CD163, SORBS1, LRRC8C, TEC, MYOF, SLURP2, CPNE3, OSBPL3, ABCG1,
CD47, MFSD2A, HRH3, RAB35, SKAP1, TENM4, SLC27A4, SLC44A1, TYRO3, BMPR1B, ANO6, EPHB3, TMPRSS6, RELL1, ARRDC3, DGKD, SH3BP1, ALCAM, ARRB1, CERK, NRP1, TMPRSS2, SLC4A10, FYB2, GPRC5C,
FAT1, ROS1, TSPAN1, ECE1, TJP2, P2RX7, IL6ST, PDZD11, ANKRD13B, SCUBE1, PI4KA, DDR2, SLC6A3, NOTCH1, BSG, LILRA2, TENM2, CDH16, ADGRE1, SLC7A2, ESAM, ANO5, LOC708053, DNM1, AMBP,
SLC22A12, LGR5, FGFR1, C2CD5, AXIN1, NPR2, CPNE2, NCR1, RASGRP2, RAC1, ZNRF3, LOC714190, PREX1, FNBP1, OPCML, TREM2, STX4, ABHD17A, LILRA5, DGKB, CA4, KCNH2, GRM1, ENTREP1, CDC42SE2,
PCDH15, PLPP1, ABCC9, GPIHBP1, HYCC1, ADGRB3, SIDT2, ACAP2, GPR37L1, TIRAP, SEMA4F, TRPC5, TGFBR2, SLC1A2, SLC27A2, MEGF10, HSP90AB1, SLC6A8, SLC39A1, ADGRD1, GLRA2, DMTN, SRC, AOC2, RNF34,
IGSF9, SLC13A5, SLC6A12, ADGRL3, TRPM7, MYO1G, MAPKAP1, PCDH1, TLR4, SLC15A2, CD59, EPS15L1, CYBB, UNC5D, ITM2C, DPP6, NTRK3, TMC8, MCOLN1, NCSTN, TIE1, KCNT1, LGR4, PTH2R, JPH4,
SLC6A19, OSBPL7, TLR10, TAAR5, LYN, SLC22A17, TRPV4, CTTN, BEST1, CRHR2, ANO3, HBEGF, CHRNA1, GSG1L, APBB1IP, ANO1, CDC42, VAPA, ANO7, LRRK2, CALCRL, TMEM150C, ADGRF5, VEZT, CDHR5,
CEMIP, EFNA3, PLPPR5, CYTH2, TACR3, TTYH2, SCUBE3, P2RX4, RAP1GAP2, CD37, SPRED1, P2RX6, KCTD7, FRMD8, EPHA1, KIR3DL21, KCNH7, ARAP1, CDHR2, LRP8, TMC7, SLC2A1, LRIG2, DGKZ, PLEKHA1,
PTGER3, KRAS, TAS1R3, GLRB, MPP1, DAGLB, NRCAM, NCAM2, GLRA3, CD82, NOSTRIN, PIK3C2B, SWAP70, KIR2DL4, RTN4RL1, SEMA6A, VANGL1, ATP2B3, HOMER2, RGMA, DUSP15, RTN4R, ATP8A1, SLC4A2, SLC14A1,
SYK, TENM3, AMHR2, CLDN11, ATP2C2, TNFRSF21, TAS1R2, IFNAR2, CD70, EDNRB, BAIAP2L1, BACE1, GABRR3, ABCC3, SDCBP, CD93, SLC7A6, ADD3, TRPM6, TAMALIN, TTYH1, PTK2, NOS1, FOLH1, KCNK10,
CLDN16, SPRED2, TNFRSF12A, RIT2, PTK7, ACVR1B, TMPRSS5, RAPGEF6, ADCY9, CALHM3, SEMA6C, KIAA0319, SLC6A9, PLPPR1, SLC43A1, CNR1, SLC43A2, LYPD3, NPC1, TSPAN17, SLC31A2, KCNH6, EMB, NKAIN1, SLC24A2,
ITM2A, IL13RA1, DUOX1, KCNJ12, ATP11C, NRN1, CEMIP2, TLN2, SLC39A11, NTM, NKAIN2, SYTL2, TRPC3, STX3, SLC8A1, SLC2A2, MSN, SLC15A1, STOM, DGKI, RHOU, ENTPD2, PLSCR4, TMEM63C, SLC5A4,
BLK, TGFBR3, GUCY2C, TRPM2, RAB13, TLR1, ALPI, SLC8A2, ARL4C, SLC7A5, OSBPL6, SEMA6D, FSHR, NPTN, SLC1A5, IGSF9B, CNTN1, PLPP3, IL15RA, JAML, KITLG, MYO1C, SLC38A1, DRP2, NCAM1,
TSPAN8, IL17RB, CD44, CD160, FLT1, PCDH7, CD68, ENTPD3, RALGPS2, STXBP5L, ARHGEF25, CNTN4, VEPH1, ACHE, TNFRSF10A, TMIGD3, KLRF2, TMC6, CD81, GLRA4, PLP1, RIT1, STXBP5, NALCN, TSPAN2,
TMEFF1, ITM2B, FER, PTK2B, LOC715795, ANO10, LAMP2, LRP4, DOCK4, TACR1, ANO4, SEMA6B, GHRHR, DTNA, ARF6, LEPR, ADGRA2, ADCY7, TJP1, PLXNA3, TSPAN33, PIK3C2A, SLC9A1, LAMP3, PDGFRA,
GPRC5A, ACE2, SCARA5, TRPV2, TMEM63B, MCOLN3, SPTBN1, PCDH19

Genes annotated directly: located in, IEA; ISS | is active in, IBA (20):
APP, CD151, CD34, CRHR1, DRD1, FLOT1, GABRB2, GHR, HTR2A, IGF1R, KCNJ2, KCNK2, KLRC2, KLRD1, MME, MYO1B, NLGN3, PRNP, RHCG, SNAP25

Genes annotated directly: is active in, IBA | located in, IEA (1227):
TSPAN9 CLCN1 SLC30A2 OR5AP2 MST1R TMC2 ARF5 LAMP1 OR6M1 HVCN1 ENAH OR1F1 LOC707644 EHD2 GPR151 OR4F6 IL17RC SLC4A4 LOC713108 NTSR2 A0A5F7ZUL0 LOC696462 F6Z8S4 LPAR2 CDC42EP3
GPR50 CLDN10 CABP2 TMEM150B A0A5F8A7A9 CD63 SLC16A5 TMEM119 LYVE1 LRRC8D GPR20 A0A1D5Q4A5 SLC6A20 LAT2 HTR2B FZD6 SIT1 GPR3 GPR17 LOC694543 LILRAB TMEM204 LOC114674081 SLC1A3 CCKAR
SLC16A2 APCDD1 OR4F15 STX19 ASIC1 MYO6 TLR7 SLC20A2 GPR62 ABCG5 SEMA4G EPHA7 CD38 IL1RAPL1 HCRTR1 FGR CLTB EMP3 SLC24A4 A0A5F8ABI0 KCNJ10 CLDN7 PCDHB2 ENPP7 EFNB2
MMP14 MRC1 SELPLG A0A5F8AGU4 LSR GPR119 A0A1D5QEI1 EPB41 NRXN2 OR10A4 P2RY14 ATP8A2 PLAUR EFNB3 OR1M1 AQP7 SLC75A1 STEAP1 GPR27 ANPEP C5AR2 SLC13A3 EGF CNST PCDHB4
OXGR1 LRP2 CHL1 TACR2 KCNN3 A0A5F8A2Q1 GPR152 CNNM1 GRIA3 CHP2 LOC707322 PTAFR CHRM5 TGFBR1 A0A5F8ARU2 A0A1D5QXD4 GPR37 KCNH1 LOC699998 RAB5B NECTIN4 EHD4 GPR85 OR8G5 LOC697706
FZD5 CD46 CASK LOC114672148 KCNJ13 CRTAM SLC6A15 TMEM88 EPS15 FAT4 LOC719964 A0A5F8AMQ9 RECK LOC706880 LOC106993236 TRPM4 LOC106992789 GPM6B RAB3A LOC723064 FCHO2 LOC106996371 PTGFR OR52W1 DIP2A
LOC721435 DAPP1 RAB5A ERAS LOC106992648 PTPRO GRM6 ABCC2 EQTN PCDH10 LOC708317 FFAR1 GLP2R UNC5A FZD3 PARD6A SYT11 FZD8 GNRHR PIP5K1A CALHM1 LOC695187 MFSD2B TRPV5 MPIG6B
RXFP4 GPR160 IL1R2 OR51A4 CLTRN SLC24A3 SLC41A1 LOC707004 TSHR PRAM1 DPEP3 LOC706439 LOC100429367 RHEX GAS1 AQP10 PKD1 LAMP5 PTCH1 SLC7A11 LOC702145 LNPEP RHOJ OR52N4 PCDHB3
LOC719071 TMIGD1 MRGPRG EDAR CNKSR2 CLTA CLDN3 LOC716444 EHD3 F7H9N7 LOC106997833 LOC708042 STRA6 CD72 A0A5F8AD60 A0A1I7Q488 LOC719279 PLSCR3 MC5R SLC16A13 PCDH17 LOC114674167 RAP2B A0A5F7Z9Z0 RHOD
EHBP1 SLC24A1 MMP16 SLC10A4 PANX1 ELMO1 KCNT2 ABCC6 SLC35G2 TARM1 LOC697670 OR2AG2 LOC697921 SLC20A1 SLC5A12 OR51M1 ACKR5 AOC1 FCAR OPN5 ADAP2 ATP4A SLC1A6 IL22RA1 PARD6B
LPAR4 OR7E24 OR14J1 SLC14A2 GPR173 LOC698909 SLC4A1 PTGIR P2RY2 GLRA1 PCDHB7 JPH2 LYPD5 CKAP4 ADORA1 ATP10D CSF1R SLC38A3 LOC709256 DRD5 RXFP3 GPR35 CHRNB1 OR4A47 LOC708343
LOC106995347 CLDN18 KCNJ16 MIP GRIN2B PTGER1 ADIPOR1 PTGDR DOCK5 TMC5 CLDN24 SMIM1 LOC717274 PI4K2A TPBG ADGRB1 SLC48A1 GPR18 ICAM5 HCLS1 PRMT8 PRND FGFRL1 LIFR GABRA5
SLC7A1 A0A5F8ABN0 TRPV6 OR51B5 TMEM63A SLC2A7 OLR1 CLDN25 F2RL1 HCAR1 ADD2 GPR4 OR51G2 F7DYX8 F2RL3 BMPR2 LOC700142 SUSD2 PLXNA4 LRPAP1 CLDN6 HTR1A TMC3 DIRAS3 PREX2
TRPC6 ENTPD8 RAB23 DPP4 PCDH18 SLC31A1 TIAM1 SLC11A1 AXL TRBV11-2 MRAP SUCNR1 LOC700277 ENPP6 OR8I2 A0A5F8AF03 REM2 PHEX SPRED3 RNF43 ANK2 ANXA4 A0A5F8AHY6 A0A5F8ALS8 RALA
ADORA2B TSPAN15 KRIT1 LOC699926 HOMER3 SLC29A4 MEGF6 PAQR7 SSTR3 A0A5F8A2S9 MARCKSL1 RGS14 OR13C8 RALGPS1 AMDHD2 SLC28A2 OR2W1 ERBB2 IL17RA UNC93A ABCC4 IL23R CLDN15 SLC2A5 ITSN1
OR5I1 DRD3 TMEM131L GRM7 ARHGAP17 OR10Q1 LOC709157 SLC2A4 PKP1 LOC100423708 PLPPR4 STXBP2 RHO ANKRD27 ARHGEF39 FCHO1 PACSIN1 KIRREL1 SLC16A12 A0A5F7ZGT2 TMPRSS11D SSTR2 LOC706443 SKAP2 FFAR4
CLDN4 STEAP2 GEM ATP8B4 GABRG2 TAAR3 A0A5F7ZU65 EPHA3 ANKS4B HTR2C OR8B4 EEPD1 LOC709248 LOC698781 EPHA2 CALCR CD5 PIP4P2 TM2D1 GPC3 A0A5F7ZGD0 A0A5F7ZIE0 SLC22A16 ACE ARHGAP15
KIR3DL2 PACSIN3 OPALIN LOC694380 XG A0A5F7ZIN3 PARD6G GPRC6A TMC4 SLC39A4 NPY4R OR13A1 ANXA13 SH2B2 RGMB ABCC8 P2RY13 CNGA2 BMX CDHR1 TMEM266 LMBR1L ATP10A ARRDC2 STXBP1
AVPR1B ADCY2 MC3R SLC44A4 PRRT2 AVPR2 LTB4R A0A5F7ZC26 MERTK A0A5F7ZLE2 RHOF RXFP1 IRS1 OR4D9 CLCN5 CD19 EFNA2 RGR TREML1 CFAP95 GPA33 CHRNA2 A0A5F8AUQ4 OR10G9 TTC7B
OR1S1 IYD LOC100426243 ANK3 EPB41L2 CADM1 CMKLR1 MPZL1 BACE2 TRHR NEO1 AVPR1A PRRG4 OR5K1 CD320 GPR12 FLT4 GAP43 OR5D14 RASGRP4 HCK A0A5F8A3M1 KCNH8 ANTXR2 KCNK3
PLXNB1 SDK2 LOC114679271 OR8B8 CR1 F7GI60 GNRHR2 LOC701476 CNRIP1 EPHA4 LOC106995331 LOC708663 OR2A1 FZD2 SLC51A DGKK NPHS1 GRID2 MARK3 SLC35G1 LOC698874 AGTR1 LRP12 GPRIN1 PIEZO1
LOC720345 HTR1F LOC718423 LHFPL5 TENM1 SLC6A18 LOC106995866 LOC106993371 NRN1L BEST4 P2RX2 SLC26A8 SPTB HTR1E HRH4 SLC16A9 GPRC5B FAM171A1 GRAMD1B DCHS2 PMP22 RAP2C UTRN ZDHHC5 PANX2
SLC9A5 OR1Q1 PI4K2B XKR4 LRRN4 VAMP8 S1PR5 A0A5F7Z9C8 GRIK1 CDC42EP1 LOC713982 PLEK2 GPBAR1 A0A5F7ZXW8 HMOX2 SLC16A1 A0A5F7ZWJ4 F6ZX97 GPR55 OR10A6 EFR3A MYADM PTPRR ICAM4 OR5F1
FYB1 RAB3B PAQR8 PKP3 P2RY12 LIN7B IL1RAP MRGPRF HCRTR2 OR1I1 MS4A4A CSF3R DSP KSR2 ADGRG3 A0A5F8ALT1 TMPRSS7 P2RY10 LILRA3 GPR150 GPR149 SLC9A9 LOC100429300 EPHB1 GPR22
